PeBoW complex
Aspergillus nidulans FGSC A4, Gene Ontology annotations

A protein complex that is involved in coordinating ribosome biogenesis with cell cycle progression. In human, it is composed of Pes1, Bop1, and WDR12; in Saccharomyces the proteins are known as Nop7p, Erb1 and Ytm1 respectively.

Identifier: GO:0070545
Parent terms: is a nuclear protein-containing complex; part of nucleolus; part of 90S preribosome
Aspect: cellular component
Evidence codes: IBA biological aspect of ancestor; IEA electronic annotation

Genes annotated directly (3):
- erb1 (ribosome biogenesis protein ERB1): part of, IBA
- nop7 (mRNA-binding ribosome synthesis protein NOP7): part of, IBA
- ytm1: part of, IBA; IEA
